# ZNF735 (zinc finger protein 735)

Organism: Homo sapiens
Source: ChEA3 tissue library, hematopoietic
Content: genes co-expressed with the factor in samples of this tissue

Co-expressed genes (300):
TRBV6-9, RP5-925F19.1, FGF7P2, ABHD17AP8, SCN2A, RP11-822E23.5, AC073135.4, MTCO1P43, RP11-358N4.3, SNRPCP17, OR6Q1, OR7A3P, NMNAT1P3, RP11-312J18.7, LINC02572, GS1-541M1.2, HNF4A, NKX3-1, RP11-12D5.2, TLR12P, FOSL1P1, GLUD1P4, SMCP, ZNHIT1P1, RP11-790I12.3,
ENPP7P1, KRTAP4-11, CEACAMP8, FAM201B, NEFMP1, TAAR2, ABCG8, RP11-241F15.5, RP11-1281K21.9, DUX4L18, RP1-85D24.1, RP11-159K7.1, IGHVII-43-1D, HLA-F, OR10G2, USP9YP30, RP11-28O3.1, RP11-536C10.2, MTND4P11, RP11-498E11.2, CHCHD2P5, FTHL18P, RP11-386G11.11, RP3-437C15.2, APOL5,
TRBV21OR9-2, CTB-186H2.2, COX6CP5, SLC6A13, RP11-336A10.7, UGT1A5, AC010731.4, OR6C70, FTH1P27, BRD7P6, VN1R69P, CTD-2535P7.1, TMEM97P1, CTC-457E21.10, RP11-359H3.4, TOMM22P1, MTCO2P25, RP11-481N16.1, RPL23AP40, RP1-85D24.2, RP11-368J21.3, OR4C1P, CTD-2266L18.1, OR56B3P, RP1-66C13.4,
KRT8P38, SIGLEC18P, ARHGAP36, LL22NC03-102D1.16, C9orf57, LALBA, KAAG1, RP3-419C19.2, AP000889.2, OTOA, LGALS13, RP11-328J14.2, KRT18P47, HSPD1P3, RP11-160N1.11, RP11-731C17.1, ZNF829, GPR78, KARS1P2, USP44, RP1-85D24.3, HLA-P, TUBBP8, LONRF2P2, ANKRD26P2,
KPNA7, COX5BP2, PGAM1P4, YPEL5P1, IMPDH1P6, TTC4P1, HTR1A, RP11-489C13.1, RP11-744K17.3, NXPE2, CIMAP1D, GAPDHP37, CYB5AP5, AL121657.4, NIP7P2, OFD1P6Y, PTCHD3, RP1-8B22.2, KRT74, ITIH6, GS1-259H13.7, OR56A5, PHB1P11, RP11-30M20.1, RP11-846F4.11,
THUMPD1P1, NIPA2P1, OACYLP, RP11-231C18.3, RAC1P1, CTD-2014N11.3, TEKTL1, CYLC1, SLC25A15P5, RP11-62L10.1, OTOP1, CT83, OR52E2, KRT18P45, OSTN, MTND1P14, UQCRC2P1, IL36G, ACTR3BP2, IL36A, OR5AK2, OR4G2P, TMED2, SRIP3, SPDYE20P,
ENTR1P1, RP11-88L20.1, RP11-361A23.3, IL34, IFNA7, RPS5P7, CSN1S1, ZNF736P11Y, OR1L6, DMRTA2, DPP3P2, RP11-747H12.3, AC018865.5, VWC2L, CTC-412M14.6, RP11-360A9.3, OR56B4, CYP2C18, ZKSCAN5, STPG3, AC098817.5, TBX10, DRAM2, AC092578.1, RP11-323A7.1,
CTD-2312P21.1, HDGFL1, SLC27A5, OR5BK1P, SBK2, MRGPRX1, RP11-45P15.2, ARL13B, FAM120B, RP11-809N8.6, IL36RN, OFD1P10Y, FGFR3P5, IL20RA, NME5, AZGP1P1, OR4A41P, RP11-864N7.1, PON2, SLC34A3, FOSL1, MROH2A, RBMY2EP, ADGB, GAPDHP26,
CH507-9B2.2, IHO1, OR51A10P, SRIP2, ASB7, NBPF22P, APOOP1, NXPH1, OR51A9P, SLC22A6, APCDD1L, WWC1, RPL17P11, POLR1HASP, RP11-486B10.4, AADACL4, MTRNR2L9, ADI1, SCN3A, ALOX12P1, SERPINB13, PPP1R2B, GCSHP1, RP11-338N12.1, AC002366.3,
RP11-72M10.5, RP11-295H24.3, RP11-638I8.1, RP11-157D18.2, RPL6P7, COL6A4P1, SYT13, UBE2U, PABPC1P8, RHBDF1P1, DNAH17, RP11-62G11.1, CTD-2514C3.1, RPL7P34, ACTG1P16, HMGB3P26, VN2R9P, MYORG, CTD-2345H1.1, PCGF6, RP11-63P12.2, DKK4, ZIM2, LRRC37A12P, AF013593.1,
TPT1P3, RP11-40B20.1, ENSAP1, PLD5, SRGAP1, HSD17B1, RP11-56P9.11, RP11-618M23.1, TARM1, RP11-143E21.1, CTD-2299I21.1, RP11-551L14.4, RPS20P1, ZNF705B, ARHGEF10, NKAIN1P1, OR7E125P, COX6CP6, CAPRIN2, RP11-455B2.9, KLF14, SLCO6A1, MRPS31P2, USH1C, RP11-366M4.19,
DMRT2, LARP1BP2, FUT3, NBEAL1, HSPA8P6, TUBBP9, ZBP1, HTR4, RP1-91J24.1, RP11-439K3.4, PCSK1, SIGLEC28P, RP11-257I8.1, RP11-146D12.5, RPL23P4, RSPO3, KDM2B, EPN2, RP11-325K19.2, TRMT112P7, RP11-195C7.3, CADPS, TRAPPC13, RP11-288C17.1, DCP1A
